Organism: Homo sapiens
Source: Rat Genome Database disease ontology annotations
Evidence codes: EXP inferred from experiment; IAGP association of genotype and phenotype

Genes annotated directly (1):
- CHST6 (carbohydrate sulfotransferase 6): EXP from CTD; IAGP from ClinVar; IAGP from OMIM; 20 more

Disease: macular corneal dystrophy
A corneal dystrophy that is characterized by corneal haze, bilateral loss of vision, eventually necessitating corneal transplantation resulting from progressive punctate opacities in the cornea.
Identifier: DOID:2565
Synonyms: corneal dystrophy, macular type; corneal macular dystrophies; Fehr corneal dystrophy; Groenouw type II corneal dystrophy; MCD
Parent terms: is a stromal dystrophy
